1-alkyl-2-acetylglycerophosphocholine esterase activity
Danio rerio, Gene Ontology annotations

Catalysis of the reaction: a 1-O-alkyl-2-acetyl-sn-glycero-3-phosphocholine + H2O = 1-O-alkyl-sn-glycero-3-phosphocholine + acetate + H+.

Identifier: GO:0003847
Synonyms: 1-alkyl-2-acetyl-sn-glycero-3-phosphocholine acetohydrolase activity; 2-acetyl-1-alkylglycerophosphocholine esterase activity
Parent terms: is a carboxylic ester hydrolase activity
Aspect: molecular function
Evidence codes: IBA biological aspect of ancestor; IEA electronic annotation

Genes annotated directly (3):
- pafah1b2 (platelet-activating factor acetylhydrolase 1b, catalytic subunit 2): enables, IEA
- pafah1b3 (platelet-activating factor acetylhydrolase, isoform Ib, gamma subunit): enables, IEA; IBA
- pla2g7 (phospholipase A2, group VII (platelet-activating factor acetylhydrolase, plasma)): enables, IEA; IBA
